# UAAUGCU

Organism: Mus musculus
Source: miEAA, miRBase Seed family mature

microRNAs (1):
mmu-miR-155-5p
